mir-17
Homo sapiens, miEAA, miRBase Family precursor

microRNAs (8):
hsa-mir-20b, hsa-mir-17, hsa-mir-106a, hsa-mir-93, hsa-mir-20a, hsa-mir-106b, hsa-mir-18b, hsa-mir-18a
